Organism: Homo sapiens
Source: EHMN, ConsensusPathDB

Genes (30):
- ACO1 (aconitase 1)
- ACO2 (aconitase 2)
- CLYBL (citramalyl-CoA lyase)
- CS (citrate synthase)
- DLD (dihydrolipoamide dehydrogenase)
- DLST (dihydrolipoamide S-succinyltransferase)
- FH (fumarate hydratase)
- IDH1 (isocitrate dehydrogenase (NADP(+)) 1)
- IDH2 (isocitrate dehydrogenase (NADP(+)) 2)
- IDH3A (isocitrate dehydrogenase (NAD(+)) 3 catalytic subunit alpha)
- IDH3B (isocitrate dehydrogenase (NAD(+)) 3 non-catalytic subunit beta)
- IDH3G (isocitrate dehydrogenase (NAD(+)) 3 non-catalytic subunit gamma)
- MDH1 (malate dehydrogenase 1)
- MDH2 (malate dehydrogenase 2)
- OGDH (oxoglutarate dehydrogenase)
- OGDHL (oxoglutarate dehydrogenase L)
- PCK1 (phosphoenolpyruvate carboxykinase 1)
- PCK2 (phosphoenolpyruvate carboxykinase 2, mitochondrial)
- SDHA (succinate dehydrogenase complex flavoprotein subunit A)
- SDHB (succinate dehydrogenase complex iron sulfur subunit B)
- SDHC (succinate dehydrogenase complex subunit C)
- SDHD (succinate dehydrogenase complex subunit D)
- SLC13A2 (solute carrier family 13 member 2)
- SLC13A3 (solute carrier family 13 member 3)
- SLC13A5 (solute carrier family 13 member 5)
- SLC25A1 (solute carrier family 25 member 1)
- SLC25A11 (solute carrier family 25 member 11)
- SUCLA2 (succinate-CoA ligase ADP-forming subunit beta)
- SUCLG1 (succinate-CoA ligase GDP/ADP-forming subunit alpha)
- SUCLG2 (succinate-CoA ligase GDP-forming subunit beta)

Pathway: TCA cycle
